DG(18:3(6Z,9Z,12Z)/18:3(9Z,12Z,15Z)/0:0)
Homo sapiens, Harmonizome dataset HMDB Metabolites of Enzymes

Link: http://www.hmdb.ca/metabolites/HMDB07279
Set type: metabolite
Association: protein-metabolite associations by manual literature curation
Measurement: association by literature curation

Genes (120):
- AGK (acylglycerol kinase)
- AKAP13 (A-kinase anchoring protein 13)
- ARAF (A-Raf proto-oncogene, serine/threonine kinase)
- ARHGAP29 (Rho GTPase activating protein 29)
- ARHGAP45 (Rho GTPase activating protein 45)
- ARHGEF2 (Rho/Rac guanine nucleotide exchange factor 2)
- ARHGEF28 (Rho guanine nucleotide exchange factor 28)
- AWAT1 (acyl-CoA wax alcohol acyltransferase 1)
- AWAT2 (acyl-CoA wax alcohol acyltransferase 2)
- BRAF (B-Raf proto-oncogene, serine/threonine kinase)
- CDC42BPA (CDC42 binding protein kinase alpha)
- CDC42BPB (CDC42 binding protein kinase beta)
- CDC42BPG (CDC42 binding protein kinase gamma)
- CDIPT (CDP-diacylglycerol--inositol 3-phosphatidyltransferase)
- CDS1 (CDP-diacylglycerol synthase 1)
- CDS2 (CDP-diacylglycerol synthase 2)
- CEL (carboxyl ester lipase)
- CHN1 (chimerin 1)
- CHN2 (chimerin 2)
- CHPT1 (choline phosphotransferase 1)
- CIT (citron rho-interacting serine/threonine kinase)
- DAGLA (diacylglycerol lipase alpha)
- DAGLB (diacylglycerol lipase beta)
- DEF8 (differentially expressed in FDCP 8 homolog)
- DGAT1 (diacylglycerol O-acyltransferase 1)
- DGAT2 (diacylglycerol O-acyltransferase 2)
- DGAT2L6 (diacylglycerol O-acyltransferase 2 like 6)
- DGKA (diacylglycerol kinase alpha)
- DGKB (diacylglycerol kinase beta)
- DGKD (diacylglycerol kinase delta)
- DGKE (diacylglycerol kinase epsilon)
- DGKG (diacylglycerol kinase gamma)
- DGKH (diacylglycerol kinase eta)
- DGKI (diacylglycerol kinase iota)
- DGKK (diacylglycerol kinase kappa)
- DGKQ (diacylglycerol kinase theta)
- DGKZ (diacylglycerol kinase zeta)
- GAL3ST1 (galactose-3-O-sulfotransferase 1)
- GMIP (GEM interacting protein)
- KSR1 (kinase suppressor of ras 1)
- KSR2 (kinase suppressor of ras 2)
- LIPC (lipase C, hepatic type)
- LIPE (lipase E, hormone sensitive type)
- LIPF (lipase F, gastric type)
- LIPG (lipase G, endothelial type)
- LPL (lipoprotein lipase)
- MOGAT1 (monoacylglycerol O-acyltransferase 1)
- MOGAT2 (monoacylglycerol O-acyltransferase 2)
- MOGAT3 (monoacylglycerol O-acyltransferase 3)
- MYO9A (myosin IXA)
- MYO9B (myosin IXB)
- PCYT1A (phosphate cytidylyltransferase 1A, choline)
- PDZD8 (PDZ domain containing 8)
- PGS1 (phosphatidylglycerophosphate synthase 1)
- PITPNM1 (phosphatidylinositol transfer protein membrane associated 1)
- PLCB1 (phospholipase C beta 1)
- PLCB2 (phospholipase C beta 2)
- PLCB3 (phospholipase C beta 3)
- PLCB4 (phospholipase C beta 4)
- PLCD1 (phospholipase C delta 1)
- PLCD3 (phospholipase C delta 3)
- PLCD4 (phospholipase C delta 4)
- PLCE1 (phospholipase C epsilon 1)
- PLCG1 (phospholipase C gamma 1)
- PLCG2 (phospholipase C gamma 2)
- PLCH1 (phospholipase C eta 1)
- PLCH2 (phospholipase C eta 2)
- PLCZ1 (phospholipase C zeta 1)
- PLEKHM1 (pleckstrin homology and RUN domain containing M1)
- PLEKHM1P1 (pleckstrin homology and RUN domain containing M1 pseudogene 1)
- PLEKHM3 (pleckstrin homology domain containing M3)
- PLPP1 (phospholipid phosphatase 1)
- PLPP2 (phospholipid phosphatase 2)
- PLPP3 (phospholipid phosphatase 3)
- PNLIP (pancreatic lipase)
- PNLIPRP1 (pancreatic lipase related protein 1)
- PNLIPRP2 (pancreatic lipase related protein 2 (gene/pseudogene))
- PNLIPRP3 (pancreatic lipase related protein 3)
- PNPLA2 (patatin like domain 2, triacylglycerol lipase)
- PNPLA3 (patatin like domain 3, 1-acylglycerol-3-phosphate O-acyltransferase)
- PNPLA4 (patatin like domain 4, phospholipase and triacylglycerol lipase)
- PRKCA (protein kinase C alpha)
- PRKCB (protein kinase C beta)
- PRKCD (protein kinase C delta)
- PRKCE (protein kinase C epsilon)
- PRKCG (protein kinase C gamma)
- PRKCH (protein kinase C eta)
- PRKCI (protein kinase C iota)
- PRKCQ (protein kinase C theta)
- PRKCZ (protein kinase C zeta)
- PRKD1 (protein kinase D1)
- PRKD2 (protein kinase D2)
- PRKD3 (protein kinase D3)
- RACGAP1 (Rac GTPase activating protein 1)
- RAF1 (Raf-1 proto-oncogene, serine/threonine kinase)
- RAPGEF2 (Rap guanine nucleotide exchange factor 2)
- RASGRP1 (RAS guanyl releasing protein 1)
- RASGRP2 (RAS guanyl releasing protein 2)
- RASGRP3 (RAS guanyl releasing protein 3)
- RASGRP4 (RAS guanyl releasing protein 4)
- RASSF1 (Ras association domain family member 1)
- RASSF5 (Ras association domain family member 5)
- ROCK1 (Rho associated coiled-coil containing protein kinase 1)
- ROCK2 (Rho associated coiled-coil containing protein kinase 2)
- SGMS1 (sphingomyelin synthase 1)
- SGMS2 (sphingomyelin synthase 2)
- SNTG1 (syntrophin gamma 1)
- STAC (SH3 and cysteine rich domain)
- STAC2 (SH3 and cysteine rich domain 2)
- STAC3 (SH3 and cysteine rich domain 3)
- TNS2 (tensin 2)
- TRPC3 (transient receptor potential cation channel subfamily C member 3)
- TRPC6 (transient receptor potential cation channel subfamily C member 6)
- TRPC7 (transient receptor potential cation channel subfamily C member 7)
- UNC13A (unc-13 homolog A)
- UNC13B (unc-13 homolog B)
- UNC13C (unc-13 homolog C)
- VAV1 (vav guanine nucleotide exchange factor 1)
- VAV2 (vav guanine nucleotide exchange factor 2)
- VAV3 (vav guanine nucleotide exchange factor 3)
